MXD1 (Homo sapiens): relations recorded in curated interaction databases

MXD1 interacts with AKT1 (IntAct/DIP/BioGRID) [PMID 18451027, 19526459]; APP (BioGRID) [PMID 21832049]; ARID4A (IntAct/BioGRID) [PMID 26186194, 28514442, 33961781]; ARID4B (IntAct/BioGRID) [PMID 26186194, 28514442, 33961781]; BIRC2 (BioGRID) [PMID 18082613]; BRMS1 (IntAct/BioGRID) [PMID 26186194, 28514442]; BRMS1L (IntAct/BioGRID) [PMID 26186194, 28514442, 33961781]; CBX3 (BioGRID) [PMID 29028833]; CD2 (HPRD) [PMID 11602341]; DISC1 (IntAct/BioGRID) [PMID 29961565]; E2F6 (BioGRID) [PMID 29028833]; HDAC1 (BioGRID) [PMID 11101889]; HDAC2 (BioGRID/HPRD) [PMID 9150134, 11101889]; IFNA14 (IntAct) [PMID 33179750]; KDM5A (BioGRID) [PMID 19762557]; L3MBTL2 (BioGRID) [PMID 29028833]; MAX (BIND/IntAct/BioGRID/HPRD) [PMID 8224841, 8425218, 9528857, 9886493, 10229200, 11602341 and 12 more]; MGA (BioGRID) [PMID 29028833]; MLX (IntAct/BioGRID) [PMID 10918583, 11230181]; MNT (BioGRID) [PMID 29028833]; MXD3 (BioGRID) [PMID 29028833]; MXD4 (BioGRID) [PMID 29028833]; MYC (BioGRID/HPRD) [PMID 11602341, 32140074]; MYCL (HPRD) [PMID 11602341]; MYCN (HPRD) [PMID 11602341].
MXD1 interacts with PCGF6 (BioGRID) [PMID 29028833]; PML (HPRD) [PMID 11430826]; PRAM1 (HPRD) [PMID 11430826]; RIGI (BioGRID) [PMID 32513696]; RING1 (BioGRID) [PMID 29028833]; RNF2 (BioGRID) [PMID 29028833]; RPS27A (DIP) [PMID 18451027]; RPS6KA1 (IntAct/DIP/BioGRID) [PMID 18451027]; RPS6KB1 (IntAct/DIP/BioGRID) [PMID 18451027]; RYBP (BioGRID) [PMID 29028833]; SAP130 (IntAct/BioGRID) [PMID 26186194, 28514442, 33961781]; SAP30 (BioGRID/HPRD) [PMID 7889570, 11101889]; SAP30L (IntAct/BioGRID) [PMID 26186194, 28514442, 33961781]; SIN3A (BIND/IntAct/BioGRID/HPRD) [PMID 7889570, 11106735, 15235594, 20547842, 26186194, 28514442 and 2 more]; SIN3B (IntAct/HPRD) [PMID 7889570, 24951594]; SMC3 (BioGRID/HPRD) [PMID 9528857]; SUDS3 (IntAct/BioGRID) [PMID 26186194, 28514442, 33961781]; TFDP1 (BioGRID) [PMID 29028833]; UBA52 (DIP) [PMID 18451027]; UBB (DIP) [PMID 18451027]; UBC (IntAct/DIP) [PMID 18451027]; VDR (BioGRID) [PMID 23112173]; YAF2 (BioGRID) [PMID 29028833].
MXD1 is in a complex with HDAC2 (CORUM) [PMID 9150134]; MAX (IntAct/CORUM) [PMID 8224841, 12553908, 14681455, 30054853]; MLX (IntAct) [PMID 10593926, 14681455, 24384812]; SIN3A (CORUM) [PMID 9150134].